Organism: Homo sapiens
Source: Enrichr library lncHUB lncRNA Co-Expression
Set type: genes whose expression correlates most with the named gene across public RNA-seq samples
Resource: https://amp.pharm.mssm.edu/lnchub/

Genes (100):
TRAK2, NOD1, PLEKHA4, C8orf48, CALU, PI4K2A, SRPX, CRYGN, CNIH3, S100A5, SH3TC2, MIA-RAB4B, BMAL1, PDE5A, NAB2, LGALS1, SERPINE2, DCSTAMP, GABRB2, CD276, P4HA2, BIN3, ITGB1BP1, NPC2, RXRG,
MOK, LURAP1, ARPC1B, LIMK1, DUSP6, DOCK9, FOSL1, CSPG4, SNCA, OPN1SW, ANXA5, SOX10, CD63, CITED1, DRAP1, BFSP1, RTL4, PXN, STK32A, LCN12, DTX4, AFAP1L2, FMN1, CC2D1B, S100A1,
CTSB, ITGB3, PHLDA1, MELTF, FAM3C, PLEKHO2, SLC17A5, TCERG1L, NRP2, MSN, DAPK2, PLOD3, POLR3G, NT5E, SPRING1, EMP3, S100A13, OR4D6, MUC15, SNX1, CLIP4, MIA, FBXO7, CYTH3, SLC24A5,
UCN2, LPAR5, TRIM51, VEGFC, PTCHD4, PDLIM4, VIM, DCBLD2, FHOD1, ACVR1, PROS1, SLC20A1, ENTHD1, ZNF319, ST3GAL5, ITGA3, CD59, SLC6A15, PLK3, PLXNA1, TBC1D10A, RAB27A, ETV5, TRPV2, LMNA

Set: LINC02454
